GO term: NAD-cap decapping
Species: Xenopus laevis
Database: Gene Ontology annotations
Description: Cleavage of the 5'-NAD-cap of an RNA. The NAD-cap is present at the 5'-end of some RNAs in both bacetria and eukaryotes. While it promotes RNA stability in bacteria, it promotes RNA decay in eukaryotes.
Identifier: GO:0110155
Parent terms: is a RNA decapping
Aspect: biological process
Evidence codes: ISS sequence or structural similarity

Genes annotated directly (2):
- nudt16.L (nudix hydrolase 16 L homeolog): acts upstream of or within, ISS
- dxo.L (decapping exoribonuclease L homeolog): acts upstream of or within, ISS
